# skeletal muscle satellite cell maintenance involved in skeletal muscle regeneration

Organism: Macaca mulatta
Source: Gene Ontology annotations
Aspect: biological process
Evidence codes: IEA electronic annotation

Any process by which the number of skeletal muscle satellite cells in a skeletal muscle is maintained during muscle regeneration. There are at least three mechanisms by which this is achieved. Skeletal muscle satellite stem cell asymmetric division ensures satellite stem cell numbers are kept constant. Symmetric division of these cells amplifies the number of skeletal muscle satellite stem cells. Some adult skeletal muscle myoblasts (descendants of activated satellite cells) can develop back into quiescent satellite cells, replenishing the overall pool of satellite cells.

Genes annotated directly (1):
- IGF1 (insulin like growth factor 1): involved in, IEA

Identifier: GO:0014834
Synonyms: satellite cell compartment self-renewal involved in skeletal muscle regeneration; satellite cell population maintenance
Parent terms: is a maintenance of cell number; part of skeletal muscle tissue regeneration
